microRNA set: intracellular amino acid homeostasis (GO:0080144)
Species: Homo sapiens
Database: miEAA, GO Annotations indirect mature

microRNAs (14):
- hsa-let-7b-5p
- hsa-miR-1227-3p
- hsa-miR-1228-3p
- hsa-miR-155-5p
- hsa-miR-421
- hsa-miR-4701-5p
- hsa-miR-4715-3p
- hsa-miR-4735-5p
- hsa-miR-4775
- hsa-miR-4794
- hsa-miR-5683
- hsa-miR-576-3p
- hsa-miR-590-3p
- hsa-miR-664a-5p
